Organism: Homo sapiens
Source: ChEA3 tissue library, adipose
Content: genes co-expressed with the factor in samples of this tissue

Co-expressed genes (300):
DLX1, AMH, ARMC12, PEBP4, BMP1, WLS, CHPF, PCDHA12, MAB21L2, MSX2, PIK3R2, FZD2, CCDC190, CNTN5, PCDHB2, FHL2, LHX8, PCDHA2, DLX2, NID2, SLC4A11, SULT1E1, CLPTM1, NXPH4, IGFBP2,
MAGED1, MTSS2, RBM46, LCNL1, PI15, AC234582.1, KLF5, TGFB2, MAGED2, SLC4A2, COL27A1, GPC1, COL4A5, SERINC2, SLC2A12, PCDHGB1, APLP1, NPW, MEF2B, SLC22A17, PRSS35, ENDOD1, NLRP2, CHST2, COL11A1,
SREBF2, FIBIN, TMEM198, AC018755.16, PCDHGB6, TRIM67, ENTREP3, ARHGAP23, S100A5, PLCH1, CD82, MMP23A, NSMF, ZSCAN1, LINC03040, RP13-608F4.5, SIX2, FRZB, RTL8B, COL21A1, MAGED4B, BUD13P1, PSD2, PPIF, B3GALT2,
C19orf81, ERG28, PFN2, MATN3, NCDN, G6PD, SHISA4, COL1A1, FNDC10, SLC39A13, EMC10, SLC33A2, SLC1A5, RHBDL1, TP53INP2, CTD-2554C21.1, IDH2, MAGED4, GALNT2, CDHR1, TTYH3, P3H2, SLC20A2, KCNK12, CTXN1,
ZGLP1, ADAMTS13, CALY, CHPF2, DKK3, CCDC8, EXTL3, IGF2BP1, B4GALNT4, SMPD1, ADAMTS7, PLXNB2, COMT, UBTD1, RABIF, SLC2A5, ARL4D, CMBL, GLIS1, RGS9BP, PROSER2, RPS15AP36, MPRIPP1, SQLE, TRIM62,
GLIS2, GEMIN8P4, ERBB2, MID1IP1, ECEL1P2, SDF4, EVI5L, ACTN1, HIPK4, MOGAT2, SYNDIG1, GAL3ST3, FRMD7, SOX12, LLGL1, DNASE1L2, RP11-359E7.3, TUBB2B, OGDHL, SIGMAR1, HCN2, IGFBP4, KLHL38, MMP23B, GPR62,
ATP6AP1, OXTR, OBSL1, F2RL2, APOE, PDLIM7, GDF5, COL1A2, PRR18, NAT14, XXBAC-BPG248L24.12, CHID1, SLC39A7, TP53I11, TRIM9, TTC23L, GPR137, PIGQP1, RP13-395E19.2, NRSN2, EDNRA, FOXD4, MPZL1, PAPLN, SIX1,
MMP11, AKT1S1, NKAIN4, SERP2, TPM2, SPRN, SULT4A1, KIAA1755, CATSPERQ, SLC38A12, DDA1, RTL8C, PSKH1, CH507-236L23.2, CH507-338C24.2, DAPK3, FADS2, PCDHA11, PTGDS, ZNF579, TTC29, MGAT4B, GPR37, ICAM5, FAM171A2,
TMED3, RHCE, P3H1, COL9A3, PRRT4, DAG1, TFG, PRR15, MYPOP, PLEKHH1, TRAF4, CTD-2008P7.6, OCA2, AJUBA, P3H4, INHA, SPSB2, AP000344.4, YIPF3, BCAR1, SYPL2, LRIT2, MAMSTR, TM9SF1, PRAF2,
SLC35B2, IGF2, SSR4P1, BRICD5, GABRR2, FBLIM1, ROGDI, SALL1, IVD, PACSIN3, MEX3A, C1orf198, SH3PXD2A, ABCB8, CALD1, FOXC2, DHCR7, TENT5B, TSNAXIP1, IFNWP2, NPAS1, RP1-34B20.4, GRIN3B, XXYLT1, MAPK7,
BEX3, SPINDOC, OPN3, AACS, DYNLT2B, NT5DC2, PKIB, BHLHA9, HMGN1P3, WFIKKN2, ABHD4, ARHGAP39, CENPVL3, RP11-434D2.9, TCTN3, GPX8, GRIN2D, CFAP119, DKK2, C17orf100, FABP3, CTD-2012J19.2, FAM234A, LOXL1, UBALD1,
PPP6R1, SPEG, MAP6, COL8A1, UBFD1, PANX2, MARVELD1, HMGA1P3, ZNF628, CACNA1H, RP11-927P21.9, PCSK9, PHF23, LRP10, PIGT, C4B, GPX7, PIP5K1C, C8orf58, BAX, CASKIN1, AJM1, B3GNT9, SLC35A2, P3H3

Transcription factor: FOXD4L1 (forkhead box D4 like 1)
